# Regulation of CDH11 gene transcription

Organism: Homo sapiens
Source: Harmonizome dataset Reactome Pathways 2024
Set type: pathway
Association: protein-pathway associations from curated pathways
Measurement: association by literature curation

Genes (10):
BHLHE22 CDH11 FOXF1 HEYL HOXC8 ILF3 PRDM8 SNAI1 SP1 ZEB2

Link: https://reactome.org/PathwayBrowser/#/R-HSA-9762293
